# Epidermolysis bullosa simplex with pyloric atresia ORPHA:158684

Organism: Homo sapiens
Source: Enrichr library Orphanet Augmented 2021
Set type: genes associated with a disease
Resource: http://www.orphadata.org/

Genes (102):
SEMA3B, ITGB4, SNX33, MAP3K6, HSPG2, BOK, CNOT12, NIBAN2, PLEKHG5, SREBF1, LAMC2, DDR1, SSH3, GPC1, PKP3, MYO1C, CLUH, PLXNA1, KIFC2, PPL, EPS8L2, TBC1D9B, PLXNB2, S100A16, GIPC1,
EVPL, IL17RC, SEMA4B, RHOD, KRT80, SFN, MICALL2, NBL1, PPP1R16A, ALS2CL, LMNA, MINK1, ITPR3, LAMA5, PLCD3, ITGA3, TMEM54, MSLN, PYGB, RHBDF1, MISP, DVL1, AHNAK2, MROH1, CAPN1,
FLNB, RPS6KA4, S100A14, PDXK, INTS1, SACK1H, PLEC, RRBP1, B3GNT3, LAMB3, CDC42EP1, CDC42BPB, TMEM184B, TRIM47, HR, AHNAK, TRIM29, RAI1, CEP170B, ITPKC, PLXNB1, JAG2, MYOF, CASKIN2, SCAF1,
ACTN4, ADAM15, CLSTN1, TNRC18, INF2, BCL9L, ERBB2, NHSL3, NCOR2, C19orf33, PCNX3, KIF1C, AGRN, ADIRF, PLD2, MST1R, PCDH1, SIPA1L3, EPHA2, PPP1R13L, COL7A1, DAB2IP, SCRIB, GNA11, EGFR,
GJB3, PLCB3
